Organism: Mus musculus
Source: miEAA, miRTarBase mature

microRNAs (1):
- mmu-miR-7b-5p

microRNA set: Wnt7b
